NONMMUG018463
Mus musculus, miEAA, NPInter precursor

microRNAs (3):
mmu-mir-122 mmu-mir-200b mmu-mir-455
